medial basal reticular formation of m1
Mus musculus (genes given as human orthologs), Harmonizome dataset Allen Brain Atlas Adult Mouse Brain Tissue Gene Expression Profiles

Set type: tissue
Association: gene-tissue associations by differential expression of gene across tissues
Measurement: gene expression by in situ hybridization

High expression (131):
- LRRC61 (leucine rich repeat containing 61)
- MBOAT1 (membrane bound glycerophospholipid O-acyltransferase 1)
- DNAH8 (dynein axonemal heavy chain 8)
- LOC100506944
- SLC9B2 (solute carrier family 9 member B2)
- IL33R (interleukin 33 receptor)
- MOS (MOS proto-oncogene, serine/threonine kinase)
- EXD1 (exonuclease 3'-5' domain containing 1)
- AWAT2 (acyl-CoA wax alcohol acyltransferase 2)
- SLC37A2 (solute carrier family 37 member 2)
- BCAS1 (brain enriched myelin associated protein 1)
- FAM169A (family with sequence similarity 169 member A)
- APOC4 (apolipoprotein C4)
- CXCL2 (C-X-C motif chemokine ligand 2)
- PGAP6 (post-GPI attachment to proteins 6)
- MICOS10 (mitochondrial contact site and cristae organizing system subunit 10)
- VAV1 (vav guanine nucleotide exchange factor 1)
- MPL (MPL proto-oncogene, thrombopoietin receptor)
- SLC13A2 (solute carrier family 13 member 2)
- CETN1 (centrin 1)
- SNTB2 (syntrophin beta 2)
- CLPTM1L (CLPTM1 like)
- SHD (Src homology 2 domain containing transforming protein D)
- TEX36 (testis expressed 36)
- NAA50 (N-alpha-acetyltransferase 50, NatE catalytic subunit)
- POC1B (POC1 centriolar protein B)
- VPS33B (VPS33B late endosome and lysosome associated)
- DUSP22 (dual specificity phosphatase 22)
- PRSS21 (serine protease 21)
- SLFNL1 (schlafen like 1)
- NEMP1 (nuclear envelope integral membrane protein 1)
- CHDH (choline dehydrogenase)
- SLC13A1 (solute carrier family 13 member 1)
- PTGER2 (prostaglandin E receptor 2)
- THADA (THADA armadillo repeat containing)
- CEP43 (centrosomal protein 43)
- TTPA (alpha tocopherol transfer protein)
- MRPL21 (mitochondrial ribosomal protein L21)
- DSCC1 (DNA replication and sister chromatid cohesion 1)
- SPACA9 (sperm acrosome associated 9)
- SCGB3A2 (secretoglobin family 3A member 2)
- ZIC3 (Zic family zinc finger 3)
- INVS (inversin)
- TCERG1 (transcription elongation regulator 1)
- POPDC1 (popeye domain cAMP effector 1)
- GLTPD2 (glycolipid transfer protein domain containing 2)
- SPIN4 (spindlin family member 4)
- LMLN (leishmanolysin like peptidase)
- DDX4 (DEAD-box helicase 4)
- CCDC89 (coiled-coil domain containing 89)
- AIRIM (AFG2 interacting ribosome maturation factor)
- ZNF267 (zinc finger protein 267)
- DNAAF2 (dynein axonemal assembly factor 2)
- ANXA10 (annexin A10)
- XPNPEP2 (X-prolyl aminopeptidase 2)
- NLRP12 (NLR family pyrin domain containing 12)
- XCR1 (X-C motif chemokine receptor 1)
- KCNK9 (potassium two pore domain channel subfamily K member 9)
- TAS2R46 (taste 2 receptor member 46)
- PPIE (peptidylprolyl isomerase E)
- PCCA (propionyl-CoA carboxylase subunit alpha)
- TMEM154 (transmembrane protein 154)
- CHRNB3 (cholinergic receptor nicotinic beta 3 subunit)
- RAB34 (RAB34, member RAS oncogene family)
- RNASEH2B (ribonuclease H2 subunit B)
- WDR75 (WD repeat domain 75)
- POSTN (periostin)
- LEFTY2 (left-right determination factor 2)
- RBPJL (recombination signal binding protein for immunoglobulin kappa J region like)
- IL1B (interleukin 1 beta)
- NCAPG (non-SMC condensin I complex subunit G)
- FCHSD1 (FCH and double SH3 domains 1)
- NPAS1 (neuronal PAS domain protein 1)
- NECAP1 (NECAP endocytosis associated 1)
- GPR20 (G protein-coupled receptor 20)
- ATPSCKMT (ATP synthase c subunit lysine N-methyltransferase)
- IRF6 (interferon regulatory factor 6)
- C1QL2 (complement C1q like 2)
- MROH6 (maestro heat like repeat family member 6)
- CAVIN4 (caveolae associated protein 4)
- SRFBP1 (serum response factor binding protein 1)
- ZNF667 (zinc finger protein 667)
- ADAM2 (ADAM metallopeptidase domain 2)
- CDC7 (cell division cycle 7)
- PXMP2 (peroxisomal membrane protein 2)
- SHOC1 (shortage in chiasmata 1)
- EN1 (engrailed homeobox 1)
- SS18L2 (SS18 like 2)
- PPARGC1A (PPARG coactivator 1 alpha)
- BUD23 (BUD23 rRNA methyltransferase and ribosome maturation factor)
- TH (tyrosine hydroxylase)
- ITGAD (integrin subunit alpha D)
- HAUS6 (HAUS augmin like complex subunit 6)
- PAX5 (paired box 5)
- SNTB1 (syntrophin beta 1)
- SLC18A2 (solute carrier family 18 member A2)
- NDE1 (nudE neurodevelopment protein 1)
- GIMAP6 (GTPase, IMAP family member 6)
- GJD3 (gap junction protein delta 3)
- PLCXD3 (phosphatidylinositol specific phospholipase C X domain containing 3)
- AP1M2 (adaptor related protein complex 1 subunit mu 2)
- KLF11 (KLF transcription factor 11)
- PDILT (protein disulfide isomerase like, testis expressed)
- ANGPTL1 (angiopoietin like 1)
- BRI3BP (BRI3 binding protein)
- ANTXR1 (ANTXR cell adhesion molecule 1)
- PMS1 (PMS1 homolog 1, mismatch repair system component)
- PIGL (phosphatidylinositol glycan anchor biosynthesis class L)
- IPPK (inositol-pentakisphosphate 2-kinase)
- XRCC3 (X-ray repair cross complementing 3)
- SPOPL (speckle type BTB/POZ protein like)
- ATP1B1 (ATPase Na+/K+ transporting subunit beta 1)
- HSPE1 (heat shock protein family E (Hsp10) member 1)
- POFUT1 (protein O-fucosyltransferase 1)
- CUBN (cubilin)
- LIX1 (limb and CNS expressed 1)
- USF3 (upstream transcription factor family member 3)
- GJB3 (gap junction protein beta 3)
- PPL (periplakin)
- EXOSC10 (exosome component 10)
- MASTL (microtubule associated serine/threonine kinase like)
- SLC17A8 (solute carrier family 17 member 8)
- GCH1 (GTP cyclohydrolase 1)
- TRPM1 (transient receptor potential cation channel subfamily M member 1)
- ELAVL2 (ELAV like RNA binding protein 2)
- OPALIN (oligodendrocytic myelin paranodal and inner loop protein)
- BLOC1S6 (biogenesis of lysosomal organelles complex 1 subunit 6)
- FAM135A (family with sequence similarity 135 member A)
- PLIN3 (perilipin 3)
- AGXT2 (alanine--glyoxylate aminotransferase 2)
- CFAP20DC (CFAP20 domain containing)

Low expression (151):
DDX3Y UMOD POLR2G CCNB2 G2E3 MIOX KIF11 EGFL6 HTR7 ZDHHC18 CENPI LRRC72 ZNF362 SP7 RNF20 FBXO6 RBP1 PARP9 PCDHGB2 TAB2 GABRA2 FOXC1 RAMP1 PKD1L3 LY96
LIPN NRXN1 PGBDF KRT28 PRSS58 MYBPC2 COX18 WFDC9 ITGA8 PRELID2 CLDN10 IFI44L OOSP2 MCM6 SLC4A11 SYCP2 LY86 AHSG DAPL1 QRFP STRC CDH26 SPACA1 MZF1 TIPE1
TNIK KCNK4 MAGT1 FAM162B TMEM52 FNDC3B MEI4 CPNE2 ERMAP COX7A1 MORN2 PIEZO2 C2orf80 C6orf15 PLEK KRT1 DUSP23 BRPF3 HBP1 CSRP2 TMEM236 C19orf25 YIPF7 CEBPE APEX2
SP110 ACER1 MERTK ZIC1 NT5DC2 C10orf62 SOCS6 SHC4 PSMD8 SLC3A2 KRCC1 ATAD5 CLRN1 CDCA7 FBXO17 TIAM2 TMEM88 CCNYL1 FOXO1 ALKBH1 GRM2 CLCA4 FOXS1 SERP1 DHX33
GPR149 SCARF2 MPIG6B RAG1 CPLX4 ZNF286A ADAMTS20 SIM1 CLDN18 BCDIN3D ACAP3 HOXD13 CSTA CFAP44 NPPC GLOD5 OR51A7 GABRG3 SELENBP1 TNFRSF11B HOXD12 EFHC1 GNA14 ALAS2 GALNT7
PCIF1 OSMR ALPI KCNU1 PGGT1B ISLR2 MIER2 LARP1 IL17RA GATA6 HEG1 PCK2 TEKT3 AMER3 FGFBP3 IFT43 RPA3 TXNDC2 CEP57L1 DDN TNFSF15 PKHD1 SKA1 ZNF446 HIVEP3
LKAAEAR1
